Organism: Homo sapiens
Source: ChEA3, Enrichr query co-occurrence library
Content: the 300 genes that most often appear with the factor in gene lists submitted for enrichment analysis

Co-occurring genes (298):
BHLHE40, NCOA3, EGR1, PKN1, HOOK2, PXDN, MYC, HHAT, LRIG1, FEM1C, MLF2, ZBTB7A, TRAF3, JUN, CTDSP2, SRCAP, ZNF212, GDF15, NCOR2, DDR2, AURKB, ITM2C, KHSRP, FOS, NR5A1,
HOOK1, POLR1G, FANCA, PRNP, DDIT4, SLC7A5, TCF7L1, DUSP12, HMGA1, FOXK1, GNPDA1, JUNB, PRKCSH, RELA, MRTFA, ARHGDIA, REPIN1, TRIM28, ULK1, MELTF, SMAD3, SLC1A5, MKNK2, NPPC, TFAP4,
MAZ, AGO2, RANGAP1, SLC2A1, DNPEP, JUND, EZH2, ZFHX3, FASN, ABCB1, CIC, GATAD2A, POLR1B, TNRC18, PKM, AXIN1, UBTF, PLEC, NOTCH1, MYH9, ZBTB7B, INTS1, RXRA, KLF16, CEBPB,
VPS37B, NR1H2, FOSL2, SOX4, AGAP3, MRPS12, ILF3, TP53, HSPB1, ZNF777, RARA, AGRN, PDPK1, E2F1, SLC4A2, RNF44, NR3C1, TRIM8, EFNA2, IRS2, NACC1, RPS6KA4, H2AX, BCL9L, DPYSL2,
E2F3, KLF6, CENPB, SREBF1, MRPS7, CBX4, RFX1, PPRC1, ZNF746, EHD1, JARID2, RBM38, QSOX1, EIF4EBP1, ZYX, ADM, SBNO2, ATF3, PLXNA1, RNASE12, PTBP1, CDKN1A, EPRS1, KLHL21, HBP1,
BCL6, TGIF1, ARID3A, PIM3, PTPRF, UBE2O, ZNF398, MEF2D, STRN4, UPF1, MIDN, SMIM29, GNB2, UBE2S, CEBPD, CAPN15, DHX15, SNRNP70, ARID5B, RRM2, DMTF1, FSCN1, SETD1A, CCND1, CELSR1,
ZFP36L2, ZNF787, POLRMT, BCAR1, RAVER1, MTA1, POLR2D, DUSP5, KLF4, CHEK2, SERPINH1, ID3, WEE1, ID1, MARCKSL1, FGFR1, GIT1, CDT1, COL1A1, VEGFA, CLUH, EIF3B, MAFK, IMPDH1, ACTN4,
CEBPA, TSKU, PHLDA1, PATZ1, RHOB, THBS1, FURIN, TNPO2, CDC6, MAP3K11, CAPN1, PLXNB2, CHPF, KDM5B, CHD6, ZC3H4, KMT2B, ATF5, IER2, PIP5K1C, DVL3, ETS2, SLC3A2, PTP4A3, CXXC5,
OGFR, LMNA, CUX1, TTYH3, OSER1, GATD3, SRF, ZEB1, MYBL2, STIP1, SERPINB8, FZD9, AEN, FBXL19, SMARCC1, NEURL1, RAPGEF1, KCNH4, GRB7, CYP1B1, RRP12, FOSL1, MCL1, ZFP36, SLC38A2,
UBALD1, VARS1, ABL1, CPNE1, NFE2L1, LGALS3BP, RREB1, GIGYF1, FOXO3, MAFG, CDCA4, MED15, EEIG1, PIGU, EEF2, DDIT3, MYH10, MYBBP1A, BIRC5, RUNX1, GRK6, ARHGEF2, NFIB, SRMS, CDK6,
KLF3, ETF1, ALDOA, NR2F1, ZIC2, PRRC2A, LZTS2, ZNF219, RNF126, PUS1, TRAF4, FASTK, AKT1, NFIC, CSNK1G2, TMEM184B, SH3GL1, GRK2, SBF1, STAT1, MEPCE, RELB, NFIX, CITED2, PIAS4,
CKB, TRIB1, CHAF1A, LCOR, FRAT2, DGKZ, COLEC11, BRD3, NR4A2, ADRM1, SRRT, CCND2, BMAL1, MID1IP1, WIZ, CCDC86, BRAT1, PRKCD, CREB1, NFIA, CDC20, IGF1R, SGTA

Transcription factor: ZNF282 (zinc finger protein 282)
